Relations of Homo sapiens SFXN2 in curated interaction databases, through Pathway Commons

SFXN2 interacts with AGK (BioGRID) [PMID 28712724]; ALDH1A2 (BioGRID) [PMID 33961781]; ALDH3B2 (BioGRID) [PMID 33961781]; ALPI (BioGRID) [PMID 33961781]; AQP6 (IntAct/BioGRID) [PMID 32296183]; ASPH (BioGRID) [PMID 33961781]; BRD1 (BioGRID) [PMID 31753913]; BSG (BioGRID) [PMID 33961781]; CCNF (BioGRID) [PMID 36114006]; CDK18 (BioGRID) [PMID 26186194, 28514442, 33961781]; CFTR (IntAct) [PMID 36012204]; CLEC16A (BioGRID) [PMID 36538041]; CUL3 (BioGRID) [PMID 35563538]; DCP2 (BioGRID) [PMID 24778252]; EGLN3 (BioGRID) [PMID 26972000]; FCGR3B (BioGRID) [PMID 33961781]; FCN3 (BioGRID) [PMID 33961781]; FFAR1 (BioGRID) [PMID 33961781]; GP9 (BioGRID) [PMID 33961781]; GPR182 (BioGRID) [PMID 33961781]; HIPK4 (IntAct/BioGRID) [PMID 23602568]; HLA-DPA1 (BioGRID) [PMID 33961781]; HLA-DRA (BioGRID) [PMID 33961781]; HSCB (IntAct/BioGRID) [PMID 28380382]; HSD17B13 (IntAct/BioGRID) [PMID 32296183].
SFXN2 interacts with IKBIP (BioGRID) [PMID 22939629]; ILF2 (BioGRID) [PMID 22939629]; IMPDH1 (BioGRID) [PMID 33961781]; ISLR (BioGRID) [PMID 33961781]; ITLN1 (BioGRID) [PMID 33961781]; KLHL29 (BioGRID) [PMID 24778252]; KLRG2 (BioGRID) [PMID 33961781]; LAMP3 (BioGRID) [PMID 33961781]; LRRC25 (BioGRID) [PMID 33961781]; LRRN4CL (BioGRID) [PMID 33961781]; MAPK4 (BioGRID) [PMID 23602568]; MELTF (BioGRID) [PMID 33961781]; MGARP (BioGRID) [PMID 33961781]; MGAT4B (BioGRID) [PMID 22939629]; NAAA (BioGRID) [PMID 33961781]; NF2 (BioGRID) [PMID 26549023]; NME3 (BioGRID) [PMID 33961781]; NPTN (BioGRID) [PMID 33961781]; NRG1 (BioGRID) [PMID 33961781]; PDZK1IP1 (IntAct/BioGRID) [PMID 32296183]; PLEKHA4 (BioGRID) [PMID 31091453]; PRSS50 (BioGRID) [PMID 33961781]; RAMP3 (BioGRID) [PMID 33961781]; RBFOX2 (BioGRID) [PMID 33961781]; REEP4 (IntAct/BioGRID) [PMID 32296183].
SFXN2 interacts with RIPK4 (IntAct/BioGRID) [PMID 26972000]; RNF2 (BioGRID) [PMID 24457600]; RPS6KA3 (BioGRID) [PMID 31678930]; SFTPA2 (BioGRID) [PMID 33961781]; SFXN1 (IntAct/BioGRID) [PMID 29568061, 34079125]; SGCA (BioGRID) [PMID 33961781]; SLC1A1 (BioGRID) [PMID 33961781]; SLC25A3 (BioGRID) [PMID 22939629]; SLC2A1 (BioGRID) [PMID 33961781]; SNX2 (BioGRID) [PMID 26186194]; SP100 (BioGRID) [PMID 31753913]; SPCS3 (BioGRID) [PMID 33961781]; SPG7 (BioGRID) [PMID 22939629]; SPRTN (BioGRID) [PMID 33567341]; SPSB4 (BioGRID) [PMID 33961781]; SRSF3 (BioGRID) [PMID 22939629]; SYP (BioGRID) [PMID 33961781]; THTPA (BioGRID) [PMID 33961781]; TMEM14B (IntAct/BioGRID) [PMID 32296183]; TMEM72 (BioGRID) [PMID 33961781]; TNFSF8 (BioGRID) [PMID 33961781]; TOMM7 (BioGRID) [PMID 22939629]; TOMM70 (BioGRID) [PMID 22939629]; TRIM66 (BioGRID) [PMID 31753913]; VIPR1 (BioGRID) [PMID 33961781].
SFXN2 interacts with ZRANB1 (BioGRID) [PMID 35944360].